Gene list: HP_HORIZONTAL_PENDULAR_NYSTAGMUS
Species: Homo sapiens
Database: MSigDB 2026.2.Hs, Human Phenotype Ontology
Description: Horizontal pendular nystagmus. Nystagmus consisting of horizontal to-and-fro eye movements of equal velocity. [https://orcid.org/0000-0002-0736-9199]
Exact source: HP:0007811

Members (9):
- ADAR (adenosine deaminase RNA specific)
- ARHGEF2 (Rho/Rac guanine nucleotide exchange factor 2)
- CNGB3 (cyclic nucleotide gated channel subunit beta 3)
- IFT140 (intraflagellar transport 140)
- LRP5 (LDL receptor related protein 5)
- MT-ATP6 (mitochondrially encoded ATP synthase 6)
- NUP54 (nucleoporin 54)
- NUP62 (nucleoporin 62)
- TMEM106B (transmembrane protein 106B)
